Organism: Xenopus laevis
Source: Alliance of Genome Resources curated wild-type expression (part 3 of 6)

Genes expressed here, continued:
- gnai2.S: (NF stage 35 and 36, RNA in situ) PMID:29530879
- gnai3.S: (NF stage 35 and 36, RNA in situ) PMID:29530879
- gnal.S: (NF stage 35 and 36, RNA in situ) PMID:29530879
- gnao1.L: (NF stage 35 and 36, RNA in situ) PMID:29530879
- gnaq.L: (NF stage 35 and 36, RNA in situ) PMID:29530879
- gnas.S: (NF stage 35 and 36, RNA in situ) PMID:29530879
- gnb1.S: (NF stage 28, RNA in situ) PMID:8951792; (NF stage 35 and 36, RNA in situ) PMID:29530879
- gnb5.L: (NF stage 35 and 36, RNA in situ) PMID:29530879
- gnl3.L: (NF stage 13 to 29/30, RNA in situ) PMID:17000755
- gnpat.S: (NF stage 20 to 22, RNA in situ) PMID:22564474; (NF stage 23, RNA in situ) PMID:22564474; 2 more
- golga2.L: (NF stage 10 to 33/34, RNA in situ) PMID:30171710
- gpam.S: (NF stage 23, RNA in situ) PMID:22564474; (NF stage 32, RNA in situ) PMID:22564474; 7 more
- gpat3.L: (NF stage 20 to 22, RNA in situ) PMID:22564474; (NF stage 19, RNA in situ) PMID:22564474; 3 more
- gpat4.L: (NF stage 23, RNA in situ) PMID:22564474; (NF stage 37 and 38, RNA in situ) PMID:22564474; 3 more
- gpc4.L: (NF stage 20, RNA in situ) PMID:12930779; (NF stage 14, RNA in situ) PMID:12930779; 1 more
- gpd1l.L: (NF stage 18, RNA in situ) PMID:11456444
- gpm6b.S: (NF stage 40, RNA in situ) PMID:10888738; (NF stage 59, RNA in situ) PMID:10888738; 3 more
- gpr4l.2.L (G protein-coupled receptor 4 like gene 2 L homeolog): (NF stage 13 to 21, RNA in situ) PMID:16278889
- gpr4l.2.S: (NF stage 20, RNA in situ) PMID:26244992; (NF stage 24, RNA in situ) PMID:15298682; 1 more
- gpr4l.L: (NF stage 35 and 36, RNA in situ) PMID:26244992
- gpr50.L: (NF stage 40 to 66, RNA in situ) PMID:9878796
- greb1.L: (NF stage 28 to 52, RNA in situ) PMID:21282601; (NF stage 28, RNA in situ) PMID:21529371; 2 more
- grem1.L: (NF stage 35 and 36, RNA in situ) PMID:31883440; (NF stage 29 and 30, RNA in situ) PMID:9660951
- grik5l.L: (NF stage 48 to 49, RNA in situ) PMID:32678123
- gse1.S: (NF stage 22, RNA in situ) PMID:15614783
- gsk3a.L (glycogen synthase kinase 3 alpha L homeolog): (NF stage 25, RNA in situ) PMID:29555900
- gskip.L: (NF stage 35 and 36 to 37/38, RNA in situ) PMID:24155242; (NF stage 32, RNA in situ) PMID:24155242
- gsto1.S: (NF stage 29 and 30, RNA in situ) PMID:15763213
- gsx2.L: (NF stage 41, RNA in situ) PMID:25724657
- gtpbp2.L: (NF stage 20, RNA in situ) PMID:24858484; (NF stage 35 and 36, RNA in situ) PMID:24858484
- gtpbp4.L: (NF stage 20, RNA in situ) PMID:17118012
- h2ax.S: (NF stage 24, RNA in situ) PMID:20639511; (NF stage 33 and 34, RNA in situ) PMID:20639511; 1 more
- h2az1.L: (NF stage 29 and 30, RNA in situ) PMID:15614765
- h3-3b.S: (NF stage 28, RNA in situ) PMID:22813747; (NF stage 29 and 30, RNA in situ) PMID:23318639
- h3-5.L: (NF stage 32, RNA in situ) PMID:21084603; (NF stage 28, RNA in situ) PMID:15977180
- h3c13.S: (NF stage 29 and 30, RNA in situ) PMID:15614765; (NF stage 18, RNA in situ) PMID:15614765
- h3c8.S: (NF stage 28, RNA in situ) PMID:22813747
- hace1.L: (NF stage 28 to 42, RNA in situ) PMID:27653971; (NF stage 28 to 40, RNA in situ) PMID:27653971; 1 more
- hand2.L: (NF stage 24, RNA in situ) PMID:18627098; (NF stage 33 and 34 to 37/38, RNA in situ) PMID:25446275
- hapln3.L: (NF stage 33 and 34, RNA in situ) PMID:18486123; (NF stage 25, RNA in situ) PMID:19441056; 1 more
- hck.L (HCK proto-oncogene, Src family tyrosine kinase L homeolog): (NF stage 28 to 31, RNA in situ) PMID:19123139; (NF stage 28, RNA in situ) PMID:19123139
- hcn2.L: (NF stage 29 and 30, RNA in situ) PMID:28702127
- hcn4.S: (NF stage 27, RNA in situ) PMID:28702127; (NF stage 21, RNA in situ) PMID:28702127; 1 more
- hdac1.L: (NF stage 15 to 20, RNA in situ) PMID:28634230; (NF stage 26 to 32, RNA in situ) PMID:28634230
- hdac2.S: (NF stage 26 to 32, RNA in situ) PMID:28634230
- hdac3.S: (NF stage 15 to 20, RNA in situ) PMID:28634230; (NF stage 26 to 32, RNA in situ) PMID:28634230
- hdgf.L: (NF stage 35 and 36, RNA in situ) PMID:18094028
- hebp2.L: (NF stage 20, RNA in situ) PMID:16172975; (NF stage 29 and 30, RNA in situ) PMID:16172975
- hells.L (helicase, lymphoid specific L homeolog): (NF stage 28 to 32, RNA in situ) PMID:14729263
- hes1.L: (NF stage 17, RNA in situ) PMID:15531363
- hes2.L: (NF stage 11 to 41, RNA in situ) PMID:17008450; (NF stage 37 and 38, RNA in situ) PMID:17008450; 1 more
- hes4.L: (NF stage 15, RNA in situ) PMID:29518376; (NF stage 48, RNA in situ) PMID:38860486
- hes4.S: (NF stage 13 to 21, RNA in situ) PMID:16077089; (NF stage 26 to 28, RNA in situ) PMID:11703945; 5 more
- hes5.3.L: (NF stage 28, RNA in situ) PMID:22954963
- hes5.4.L: (NF stage 28 to 29/30, RNA in situ) PMID:27576864; (NF stage 24 to 28, RNA in situ) PMID:27576864; 6 more
- hes5.5.S: (NF stage 19 to 29/30, RNA in situ) PMID:16077089; (NF stage 14, RNA in situ) PMID:24125469; 2 more
- hes5.6.L: (NF stage 24 to 28, RNA in situ) PMID:25238599; (NF stage 13, RNA in situ) PMID:15935340; 10 more
- hes5.7.L (hairy and enhancer of split 5, gene 7 L homeolog): (NF stage 24 to 33/34, RNA in situ) PMID:27576864; (NF stage 18 to 19, RNA in situ) PMID:27576864; 1 more
- hes5.L: (NF stage 15 to 16, RNA in situ) PMID:15935340; (NF stage 28, RNA in situ) PMID:22954963; 8 more
- hes5.S: (NF stage 19 to 21, RNA in situ) PMID:16077089
- hes6.L: (NF stage 22, RNA in situ) PMID:11959828
- hes6.S: (NF stage 10.5 to 29/30, RNA in situ) PMID:9831640
- hes7.L (hairy and enhancer of split 7, gene 1 L homeolog): (NF stage 19, RNA in situ) PMID:22826267; (NF stage 14, RNA in situ) PMID:14522869; 5 more
- hesx1.L: (NF stage 27 to 28, RNA in situ) PMID:25343614
- hexim1.L: (NF stage 26 to 32, RNA in situ) PMID:28634230
- hey1.L: (NF stage 27, RNA in situ) PMID:24801179; (NF stage 33 and 34, RNA in situ) PMID:24801179
- hey1.S: (NF stage 25, RNA in situ) PMID:25446030; (NF stage 17, RNA in situ) PMID:15531363; 2 more
- hhex.L: (NF stage 10.5, RNA in situ) PMID:11526082
- hhip.L (hedgehog interacting protein L homeolog): (NF stage 18, RNA in situ) PMID:15617676; (NF stage 33 and 34, RNA in situ) PMID:15617676; 2 more
- hic1.L: (NF stage 15 to 20, RNA in situ) PMID:28634230; (NF stage 26 to 32, RNA in situ) PMID:28634230
- hif1a.L: (NF stage 28, RNA in situ) PMID:18303027; (NF stage 35 and 36, RNA in situ) PMID:15162502
- hif1an.L: (NF stage 48 to 49, RNA in situ) PMID:32678123
- hira.S: (NF stage 28, RNA in situ) PMID:22813747; (NF stage 27, RNA in situ) PMID:22813747
- hk1.L: (NF stage 15, RNA in situ) PMID:11091085; (NF stage 28, RNA in situ) PMID:11091085
- hltf.L: (NF stage 28 to 35/36, RNA in situ) PMID:14729263; (NF stage 35 and 36, RNA in situ) PMID:14729263
- hmg20a.L: (NF stage 42, RNA in situ) PMID:36709316; (NF stage 24, RNA in situ) PMID:36709316; 1 more
- hmga2.L: (NF stage 32, RNA in situ) PMID:18425117; (NF stage 23, RNA in situ) PMID:18425117
- hmgb2.S: (NF stage 28, RNA in situ) PMID:18687117
- hmgb3.S: (NF stage 33 and 34, RNA in situ) PMID:20801111; (NF stage 25, RNA in situ) PMID:20801111
- hmgcs1.L: (NF stage 29 and 30, RNA in situ) PMID:15763213
- hmgn1.L: (NF stage 28, RNA in situ) PMID:18687117
- hmgn2.L: (NF stage 28, RNA in situ) PMID:18687117; (NF stage 28, RNA in situ) PMID:15977180
- hmmr.L: (NF stage 20, RNA in situ) PMID:20044037; (NF stage 32, RNA in situ) PMID:20044037; 3 more
- hmox1.L: (NF stage 20 to 24, RNA in situ) PMID:21069826; (NF stage 37 and 38, RNA in situ) PMID:21069826; 1 more
- hmx3.L: (NF stage 22 to 44, RNA in situ) PMID:15511636; (NF stage 20, RNA in situ) PMID:15511636; 3 more
- hnf1b.L: (NF stage 23, RNA in situ) PMID:7524626; (NF stage 25, RNA in situ) PMID:25446030
- hnrnpa1.S: (NF stage 25, RNA in situ) PMID:18521943; (NF stage 20, RNA in situ) PMID:18521943; 1 more
- hnrnpc.L: (NF stage 32, RNA in situ) PMID:18521943; (NF stage 20, RNA in situ) PMID:18521943
- hnrnpk.S: (NF stage 22, RNA in situ) PMID:18725517; (NF stage 42, RNA in situ) PMID:18725517; 1 more
- hnrnpl.L: (oocyte stage I to oocyte II, RNA in situ) PMID:26998427; (NF stage 20, RNA in situ) PMID:18521943; 1 more
- homez.L: (NF stage 18, RNA in situ) PMID:22001922; (NF stage 32, RNA in situ) PMID:22001922; 1 more
- hook2.L (hook microtubule-tethering protein 2 L homeolog): (NF stage 32, RNA in situ) PMID:28096217
- hoxa1.L: (NF stage 18, RNA in situ) PMID:15930115; (NF stage 24, RNA in situ) PMID:7851655; 6 more
- hoxa11.S: (NF stage 32, RNA in situ) PMID:11472855; (NF stage 20, RNA in situ) PMID:11472855
- hoxa13.S: (NF stage 26, RNA in situ) PMID:11472855; (NF stage 32, RNA in situ) PMID:11472855; 2 more
- hoxa2.L: (NF stage 28 to 32, RNA in situ) PMID:17089409; (NF stage 29 and 30, RNA in situ) PMID:16222714; 8 more
- hoxa2.S: (NF stage 22, RNA in situ) PMID:15930115
- hoxa3.S: (NF stage 32, RNA in situ) PMID:23172757; (NF stage 33 and 34, RNA in situ) PMID:23172757; 6 more
- hoxa5.S (homeobox A5 S homeolog): (NF stage 32, RNA in situ) PMID:20209433; (NF stage 20, RNA in situ) PMID:20209433; 1 more
- hoxa7.L: (NF stage 28, RNA in situ) PMID:28399140
- hoxa9.S: (NF stage 20, RNA in situ) PMID:11472855; (NF stage 39, RNA in situ) PMID:11472855; 3 more
- hoxb1.L (homeobox B1 L homeolog): (NF stage 14, RNA in situ) PMID:15930115; (NF stage 20, RNA in situ) PMID:20209433; 14 more
- hoxb2.S: (NF stage 22, RNA in situ) PMID:15930115; (NF stage 20, RNA in situ) PMID:28791673; 2 more
- hoxb3.S: (NF stage 17 to 18, RNA in situ) PMID:7813770; (NF stage 17 to 20, RNA in situ) PMID:30157169; 9 more
- hoxb4.L: (NF stage 28, RNA in situ) PMID:28399140
- hoxb4.S: (NF stage 28, RNA in situ) PMID:14697356; (NF stage 28, RNA in situ) PMID:11960701; 9 more
- hoxb5.L: (NF stage 29 and 30, RNA in situ) PMID:28791673
- hoxb5.S: (NF stage 31 to 32, RNA in situ) PMID:7813770; (NF stage 29 and 30, RNA in situ) PMID:28791673; 1 more
- hoxb7.S: (NF stage 25, RNA in situ) PMID:7813770; (NF stage 31 to 32, RNA in situ) PMID:7813770; 1 more
- hoxb9.L: (tailbud stage, RNA in situ) PMID:10882064; (NF stage 28, RNA in situ) PMID:28399140; 4 more
- hoxb9.S: (NF stage 23 to 32, RNA in situ) PMID:1976504
- hoxc10.L: (NF stage 50 to 52, RNA in situ) PMID:12557213; (NF stage 29 and 30, RNA in situ) PMID:12557213
- hoxc12.L (homeobox C12 L homeolog): (NF stage 20, RNA in situ) PMID:11472855; (NF stage 32, RNA in situ) PMID:11472855; 1 more
- hoxc6.L (homeobox C6 L homeolog): (adult frog stage, RNA in situ) PMID:2883054; (NF stage 19, RNA in situ) PMID:2883054; 4 more
- hoxc6.S: (NF stage 21, RNA in situ) PMID:16644189; (NF stage 17, RNA in situ) PMID:19623617; 11 more
- hoxc8.S: (NF stage 40, RNA in situ) PMID:15960974; (NF stage 26, RNA in situ) PMID:12617829
- hoxd1.L: (NF stage 28, RNA in situ) PMID:28399140
- hoxd1.S: (NF stage 26, RNA in situ) PMID:15031117; (NF stage 18, RNA in situ) PMID:15930115; 3 more
- hoxd10.L: (NF stage 39, RNA in situ) PMID:11472855; (NF stage 32, RNA in situ) PMID:11472855; 1 more
- hoxd13.S: (NF stage 27, RNA in situ) PMID:15031117; (NF stage 29 and 30, RNA in situ) PMID:12557213; 1 more
- hoxd3.L: (NF stage 20, RNA in situ) PMID:20209433; (NF stage 32, RNA in situ) PMID:20209433; 3 more
- hoxd4.L: (NF stage 18 to 19, RNA in situ) PMID:22291023; (NF stage 22, RNA in situ) PMID:15930115; 2 more
- hoxd9.S: (NF stage 20 to 32, RNA in situ) PMID:11472855; (NF stage 32, RNA in situ) PMID:11472855; 2 more
- hprt1.L: (NF stage 10 to 20, RNA in situ) PMID:25403746; (NF stage 24 to 33/34, RNA in situ) PMID:25403746
- hs2st1.L (heparan sulfate 2-O-sulfotransferase 1 L homeolog): (NF stage 39, RNA in situ) PMID:11782401
- hs6st1.L: (NF stage 39, RNA in situ) PMID:11782401
- hs6st1.S: (NF stage 14, RNA in situ) PMID:19059363; (NF stage 28, RNA in situ) PMID:19059363; 2 more
- hsd17b10.L: (NF stage 41, RNA in situ) PMID:20077426
- hsp30c.L: (NF stage 35 and 36, RNA in situ) PMID:10570468; (NF stage 28, RNA in situ) PMID:10570468
- hspa9.L: (NF stage 35 and 36, RNA in situ) PMID:26335666; (NF stage 24, RNA in situ) PMID:26335666; 1 more
- hspb1.L: (NF stage 12 to 40, RNA in situ) PMID:17987658
- hspd1.S: (NF stage 32, RNA in situ) PMID:18570684
- htr1a.L: (NF stage 66, RNA in situ) PMID:9221903; (NF stage 29 and 30, RNA in situ) PMID:9221903; 2 more
- htr2b.L: (NF stage 40, RNA in situ) PMID:12877990; (NF stage 45, RNA in situ) PMID:12877990
- htr2c.S: (NF stage 45, RNA in situ) PMID:12877990
- htra1.L: (NF stage 32, RNA in situ) PMID:22196400
- htra1.S: (NF stage 16, RNA in situ) PMID:17681134
- htra4.L: (NF stage 32, RNA in situ) PMID:22196400; (NF stage 28 to 29/30, RNA in situ) PMID:22196400
- hunk.L: (NF stage 23, RNA in situ) PMID:16790480
- hyal2.L: (NF stage 28, RNA in situ) PMID:11804776
- id2.L: (NF stage 33 and 34, RNA in situ) PMID:14651922; (NF stage 18, RNA in situ) PMID:14651922; 2 more
- id3.L: (NF stage 23, RNA in situ) PMID:15769946; (NF stage 33 and 34 to 37/38, RNA in situ) PMID:14651922; 6 more
- id4.S: (NF stage 19, RNA in situ) PMID:14651922; (NF stage 15, RNA in situ) PMID:14651922; 6 more
- ier2.S: (NF stage 25, RNA in situ) PMID:22252488; (NF stage 13, RNA in situ) PMID:22252488
- ifitm1.S: (NF stage 28, RNA in situ) PMID:15977180
- ift70a.S: (NF stage 18, RNA in situ) PMID:11456444
- igf1r.L: (NF stage 37 and 38, RNA in situ) PMID:24733901
- igf2bp3.L (insulin like growth factor 2 mRNA binding protein 3 L homeolog): (NF stage 29 and 30 to 31, RNA in situ) PMID:10525193; (NF stage 26, RNA in situ) PMID:10525193; 5 more
- igfbp4.L: (NF stage 37 and 38, RNA in situ) PMID:18528331; (NF stage 33 and 34, RNA in situ) PMID:18528331
- igfbpl1.L: (NF stage 39, RNA in situ) PMID:16894599; (NF stage 21, RNA in situ) PMID:16894599; 3 more
- ihh.S: (NF stage 28, RNA in situ) PMID:7671800
- impact.L: (adult frog stage, RNA in situ) PMID:10066441
- ina.S: (NF stage 50, RNA in situ) PMID:26996101; (NF stage 33 and 34 to 35/36, RNA in situ) PMID:10870090; 2 more
- inhbb.L: (NF stage 15 to 16, RNA in situ) PMID:21529371; (NF stage 15, RNA in situ) PMID:21529371; 2 more
- inka1.S: (NF stage 32, RNA in situ) PMID:17314132
- ino80.L: (NF stage 28 to 35/36, RNA in situ) PMID:14729263; (NF stage 32, RNA in situ) PMID:14729263
- ins.L: (NF stage 33 and 34, RNA in situ) PMID:24733901
- insm1.L: (NF stage 20, RNA in situ) PMID:18627098; (NF stage 27 to 32, RNA in situ) PMID:18627098; 5 more
- insr.L (insulin receptor L homeolog): (NF stage 33 and 34, RNA in situ) PMID:24733901; (NF stage 37 and 38, RNA in situ) PMID:24733901; 1 more
- ints13.L: (NF stage 28, RNA in situ) PMID:36229431; (NF stage 17, RNA in situ) PMID:36229431; 1 more
- ipo5.L: (NF stage 29 and 30 to 44, RNA in situ) PMID:10906471; (NF stage 29 and 30, RNA in situ) PMID:10906471; 1 more
- ipo5.S: (NF stage 23 to 29/30, RNA in situ) PMID:10906471; (NF stage 23, RNA in situ) PMID:10906471; 3 more
- ipo7.L: (NF stage 27 to 28, RNA in situ) PMID:10906471; (NF stage 29 and 30, RNA in situ) PMID:10906471
- irf6.S: (NF stage 29 and 30, RNA in situ) PMID:19013452
- irs1.L: (NF stage 32, RNA in situ) PMID:21574211; (NF stage 35 and 36, RNA in situ) PMID:21574211; 2 more
- irs1.S: (NF stage 37 and 38, RNA in situ) PMID:24733901
- irx1.L: (NF stage 28, RNA in situ) PMID:27940157; (NF stage 17 to 18, RNA in situ) PMID:11923198; 22 more
- irx1.S: (NF stage 18, RNA in situ) PMID:27940157
- irx2.L: (NF stage 19 to 20, RNA in situ) PMID:18715948; (NF stage 32, RNA in situ) PMID:25281935; 7 more
- irx3.L: (NF stage 19 to 20, RNA in situ) PMID:18715948; (NF stage 28 to 35/36, RNA in situ) PMID:25468942; 19 more
- irx4.L: (NF stage 14 to 15, RNA in situ) PMID:19268445; (NF stage 29 and 30, RNA in situ) PMID:21556064; 1 more
- irx5.L: (NF stage 26, RNA in situ) PMID:19268445; (NF stage 14 to 15, RNA in situ) PMID:19268445
- isl1.L: (NF stage 12 to 16, RNA in situ) PMID:27343897; (NF stage 16 to 17, RNA in situ) PMID:28716930; 7 more
- isl1.S: (NF stage 37 and 38 to 39, RNA in situ) PMID:10906780; (NF stage 28, RNA in situ) PMID:19123125; 18 more
- isl2.L (ISL LIM homeobox 2 L homeolog): (NF stage 28, RNA in situ) PMID:27576864; (NF stage 24, RNA in situ) PMID:27576864
- ism1.L: (NF stage 39, RNA in situ) PMID:29162626; (NF stage 33 and 34, RNA in situ) PMID:29162626; 8 more
- itga3.S: (NF stage 27 to 29/30, RNA in situ) PMID:8404528
- itga5.L: (NF stage 21 to 23, RNA in situ) PMID:7619730; (NF stage 32, RNA in situ) PMID:7619730; 1 more
- itga6.L: (NF stage 15, RNA in situ) PMID:8756298; (NF stage 32, RNA in situ) PMID:8756298; 1 more
- itgb1.L: (NF stage 20, RNA in situ) PMID:7693527
- itm2a.L: (NF stage 29 and 30, RNA in situ) PMID:15763213
- jag1.L: (NF stage 18 to 25, RNA in situ) PMID:12454931; (NF stage 28, RNA in situ) PMID:19793883; 3 more
- jmjd6.L: (NF stage 17 to 20, RNA in situ) PMID:26157142; (NF stage 20, RNA in situ) PMID:26157142; 3 more
- jun.L: (NF stage 25 to 32, RNA in situ) PMID:11044605
- kalrn.L: (NF stage 21, RNA in situ) PMID:30844509; (NF stage 37 and 38, RNA in situ) PMID:30844509; 3 more
- kansl2.S: (NF stage 29 and 30, RNA in situ) PMID:15893974
- kazald1.S: (NF stage 24 to 29/30, RNA in situ) PMID:16894599; (NF stage 35 and 36, RNA in situ) PMID:16894599; 3 more
- kazn.S: (NF stage 25 to 29/30, RNA in situ) PMID:22028074
- kcna1.S: (NF stage 35 and 36, RNA in situ) PMID:8778292; (NF stage 28, RNA in situ) PMID:22173066
- kcna2.S: (NF stage 20, RNA in situ) PMID:11406292
- kcna5.L: (NF stage 20, RNA in situ) PMID:11406292
- kcna7.L: (NF stage 20, RNA in situ) PMID:11406292
- kcnab2.L: (NF stage 29 and 30, RNA in situ) PMID:10594054; (NF stage 28 to 29/30, RNA in situ) PMID:10594054; 1 more
- kcnab3.L: (NF stage 28, RNA in situ) PMID:10594054; (NF stage 35 and 36, RNA in situ) PMID:10594054; 1 more
- kcnb2.L: (NF stage 9 to 32, RNA in situ) PMID:8778292; (NF stage 23, RNA in situ) PMID:8778292
- kcnc1.S: (NF stage 39, RNA in situ) PMID:10645974; (NF stage 29 and 30, RNA in situ) PMID:10934258; 2 more
- kcne1.L: (NF stage 28, RNA in situ) PMID:18931301; (NF stage 28 to 35/36, RNA in situ) PMID:18931301
- kcnip1.L: (NF stage 1 to 35/36, RNA in situ) PMID:25499267
- kcnj5.L: (NF stage 28 to 29/30, RNA in situ) PMID:12454924
- kcnj8.L: (NF stage 26, RNA in situ) PMID:12454924
- kcnj8.S: (NF stage 26, RNA in situ) PMID:12454924
- kcnk5.S: (NF stage 25 to 28, RNA in situ) PMID:21529371; (NF stage 28, RNA in situ) PMID:21529371; 1 more
- kcnma1.L: (NF stage 18 to 35/36, RNA in situ) PMID:12867527
- kcnn1.L: (NF stage 32, RNA in situ) PMID:22196400
- kcnn2.L: (NF stage 32, RNA in situ) PMID:22196400
- kcnq1.L: (NF stage 11 to 28, RNA in situ) PMID:18931301; (NF stage 26, RNA in situ) PMID:18931301
- kctd15.L: (NF stage 18, RNA in situ) PMID:22811273; (NF stage 17, RNA in situ) PMID:22811273; 1 more
- kdm1a.L: (NF stage 26 to 32, RNA in situ) PMID:28634230; (NF stage 15 to 20, RNA in situ) PMID:28634230
- kdm2b.L: (NF stage 20, RNA in situ) PMID:26327321; (NF stage 26, RNA in situ) PMID:26327321; 1 more
- kdm3a.L: (NF stage 24, RNA in situ) PMID:29042477; (NF stage 26 to 32, RNA in situ) PMID:28634230
- kdm4a.S: (NF stage 26 to 32, RNA in situ) PMID:28634230
- kdm5b.L: (NF stage 26 to 32, RNA in situ) PMID:28634230
- kdm5c.L: (NF stage 11 to 26, RNA in situ) PMID:15298682
- khdrbs1.S: (NF stage 20, RNA in situ) PMID:18521943; (NF stage 32, RNA in situ) PMID:18521943; 2 more
- khsrp.L: (NF stage 24 to 66, RNA in situ) PMID:16527256
- kidins220.L (kinase D-interacting substrate 220kDa L homeolog): (NF stage 27, RNA in situ) PMID:24307304; (NF stage 33 and 34, RNA in situ) PMID:24307304; 1 more
- kif11.L (kinesin family member 11 L homeolog): (NF stage 21, RNA in situ) PMID:24357413; (NF stage 27, RNA in situ) PMID:24357413
- kif13b.L: (NF stage 28, RNA in situ) PMID:21029731; (NF stage 20, RNA in situ) PMID:21029731
- kirrel1.L: (NF stage 35 and 36, RNA in situ) PMID:20431116
- kirrel2.L: (NF stage 18, RNA in situ) PMID:16109038
- klf11.L: (NF stage 32, RNA in situ) PMID:26198170; (NF stage 40, RNA in situ) PMID:26198170
- klf15.L: (NF stage 39, RNA in situ) PMID:26198170; (NF stage 35 and 36, RNA in situ) PMID:26198170
- klf2.S: (NF stage 33 and 34, RNA in situ) PMID:23637333
- klf5.L (KLF transcription factor 5 L homeolog): (NF stage 28 to 41, RNA in situ) PMID:26198170
- klf6.L: (NF stage 40, RNA in situ) PMID:26198170; (NF stage 35 and 36, RNA in situ) PMID:26198170; 3 more
- klf7.L (KLF transcription factor 7 L homeolog): (NF stage 32, RNA in situ) PMID:26198170; (NF stage 37 and 38, RNA in situ) PMID:26198170
- klf8.L: (NF stage 32, RNA in situ) PMID:26198170
- klf9.L: (NF stage 52, RNA in situ) PMID:12392570; (NF stage 63, RNA in situ) PMID:9806769
- klhl25.L: (NF stage 24 to 32, RNA in situ) PMID:12972004
- kmt2d.L: (NF stage 29 and 30, RNA in situ) PMID:30980591; (NF stage 28, RNA in situ) PMID:30980591
- kmt5b.L: (NF stage 24 to 33/34, RNA in situ) PMID:23382689; (NF stage 24 to 25, RNA in situ) PMID:23382689; 2 more
- kmt5c.L: (NF stage 24, RNA in situ) PMID:23382689; (NF stage 28, RNA in situ) PMID:23382689; 2 more
- kras.L: (NF stage 26 to 32, RNA in situ) PMID:28634230
- krt18.L: (NF stage 33 and 34, RNA in situ) PMID:15977180; (NF stage 28, RNA in situ) PMID:15977180
- krt70.S: (NF stage 37 and 38, RNA in situ) PMID:21069826
- krt8.S: (NF stage 33 and 34, RNA in situ) PMID:15977180
- lamb1.S: (NF stage 32, RNA in situ) PMID:21526205
- larp6.L: (NF stage 20, RNA in situ) PMID:28344782; (NF stage 29 and 30, RNA in situ) PMID:28344782; 1 more
- lbh.L: (NF stage 15 to 16, RNA in situ) PMID:15935340; (NF stage 13, RNA in situ) PMID:15935340
- lbx1.L: (NF stage 26 to 37/38, RNA in situ) PMID:16339190; (NF stage 37 and 38, RNA in situ) PMID:16339190; 9 more
- lef1.L: (NF stage 22, RNA in situ) PMID:9739131; (NF stage 33 and 34 to 35/36, RNA in situ) PMID:25156440; 2 more
- lefty1.L (left-right determination factor 1 L homeolog): (NF stage 25 to 26, RNA in situ) PMID:17239842; (NF stage 24, RNA in situ) PMID:29478852; 4 more
- lemd3.S: (NF stage 27, RNA in situ) PMID:12642484
- letm1.L: (NF stage 35 and 36, RNA in situ) PMID:31031646; (NF stage 39, RNA in situ) PMID:31031646
- lfng.L: (NF stage 29 and 30, RNA in situ) PMID:9533951; (NF stage 29 and 30, RNA in situ) PMID:12967562
- lgals4.2.L: (NF stage 33 and 34, RNA in situ) PMID:17706467
- lhcgr.L: (adult frog stage, RNA in situ) PMID:17284605
- lhx1.L (LIM homeobox 1 L homeolog): (NF stage 37 and 38, RNA in situ) PMID:22719994; (NF stage 23, RNA in situ) PMID:10491256; 27 more
- lhx2.L (LIM homeobox 2 L homeolog): (NF stage 46, RNA in situ) PMID:15024752; (NF stage 46, RNA in situ) PMID:26811386; 12 more
- lhx2.S: (NF stage 28 to 35/36, RNA in situ) PMID:25468942; (NF stage 25, RNA in situ) PMID:16470628; 9 more
- lhx3.L: (NF stage 23, RNA in situ) PMID:8103491; (NF stage 37 and 38, RNA in situ) PMID:8103491; 6 more
- lhx5.L: (NF stage 46, RNA in situ) PMID:15024752; (NF stage 24, RNA in situ) PMID:27576864; 7 more
- lhx5.S: (NF stage 25, RNA in situ) PMID:7649385; (NF stage 31, RNA in situ) PMID:7649385; 3 more
- lhx8.L: (NF stage 28 to 35/36, RNA in situ) PMID:22405964; (adult frog stage, RNA in situ) PMID:15024752; 7 more
- lhx9.L (LIM homeobox 9 L homeolog): (NF stage 42, RNA in situ) PMID:26811386; (NF stage 41, RNA in situ) PMID:26811386; 10 more
- lhx9.S: (NF stage 20, RNA in situ) PMID:25468942; (NF stage 35 and 36, RNA in situ) PMID:26811386; 16 more
- limk1.L: (NF stage 28, RNA in situ) PMID:19361494; (NF stage 33 and 34, RNA in situ) PMID:19361494; 2 more
- lin28a.S: (NF stage 50, RNA in situ) PMID:28359807
- lin28b.S: (NF stage 50, RNA in situ) PMID:28359807
- lmnb3.L: (NF stage 33 and 34, RNA in situ) PMID:29158442
- lmo1.L: (NF stage 14, RNA in situ) PMID:10603358; (NF stage 20, RNA in situ) PMID:10603358; 2 more
- lmo2.L: (NF stage 26, RNA in situ) PMID:28584091
- lmo2.S (LIM domain only 2 S homeolog): (NF stage 26, RNA in situ) PMID:23637333; (NF stage 24, RNA in situ) PMID:18718762; 2 more
- lmo3.L: (NF stage 18, RNA in situ) PMID:10603358
- lmo3.S: (NF stage 26, RNA in situ) PMID:28584091; (NF stage 32, RNA in situ) PMID:21069823
- lmo4.2.L: (NF stage 33 and 34, RNA in situ) PMID:19681139
- lmx1b.S: (NF stage 39, RNA in situ) PMID:12755330; (NF stage 32, RNA in situ) PMID:12755330; 4 more
- LOC108705066 (ephrin type-B receptor 2): (NF stage 33 and 34, RNA in situ) PMID:10603345
- lox.L: (NF stage 29 and 30, RNA in situ) PMID:16316412
- lpcat4.L: (NF stage 32, RNA in situ) PMID:22196400
- lrig3.S: (NF stage 24 to 25, RNA in situ) PMID:18287203; (NF stage 29 and 30, RNA in situ) PMID:15614765; 2 more
- lrp1.S: (NF stage 62, RNA in situ) PMID:26240339
- lrp2.L (LDL receptor related protein 2 L homeolog): (NF stage 25, RNA in situ) PMID:33500317
- lrp5.L: (NF stage 28, RNA in situ) PMID:12204281; (NF stage 33 and 34 to 35/36, RNA in situ) PMID:25156440; 1 more
- lrp6.L: (NF stage 33 and 34 to 35/36, RNA in situ) PMID:25156440
- lrpap1.L: (NF stage 22, RNA in situ) PMID:29877571; (NF stage 35 and 36, RNA in situ) PMID:29877571; 1 more
- lrrc8a.L: (NF stage 33 and 34, RNA in situ) PMID:21282601
- lrrn1.L: (NF stage 28, RNA in situ) PMID:15893974; (NF stage 33 and 34, RNA in situ) PMID:9852961
- lrrn1l.L: (NF stage 39, RNA in situ) PMID:16456849; (NF stage 29 and 30, RNA in situ) PMID:16456849; 5 more
- lsm1.L: (NF stage 20, RNA in situ) PMID:25403746
- ltbp1.S: (NF stage 28, RNA in situ) PMID:12142025; (NF stage 28 to 42, RNA in situ) PMID:12062801; 4 more
- lyn.L: (NF stage 28, RNA in situ) PMID:19123139; (NF stage 28 to 31, RNA in situ) PMID:19123139
- lzts2.S (leucine zipper, putative tumor suppressor 2 S homeolog): (NF stage 33 and 34, RNA in situ) PMID:21445960; (NF stage 23, RNA in situ) PMID:21445960; 2 more
- mab21l2.L: (NF stage 19, RNA in situ) PMID:15613244; (NF stage 25, RNA in situ) PMID:11162683; 10 more
- mab21l3.S: (NF stage 20 to 24, RNA in situ) PMID:21069826; (NF stage 35 and 36, RNA in situ) PMID:21069826
- mafb.L: (NF stage 14 to 15, RNA in situ) PMID:29086464; (NF stage 15, RNA in situ) PMID:29086464
- mafb.S: (NF stage 22, RNA in situ) PMID:11231068; (NF stage 35 and 36, RNA in situ) PMID:21069826; 4 more
- maml1.L: (NF stage 20, RNA in situ) PMID:14584777
- map3k20.L: (NF stage 37 and 38, RNA in situ) PMID:22764049
- mapk11.L: (NF stage 28, RNA in situ) PMID:19933839
- mapk15.L: (NF stage 25, RNA in situ) PMID:25823377; (NF stage 33 and 34, RNA in situ) PMID:25823377
- mapk6.L: (NF stage 33 and 34, RNA in situ) PMID:29674317; (NF stage 25, RNA in situ) PMID:29674317; 2 more
- mapk8.L (mitogen-activated protein kinase 8 L homeolog): (NF stage 29 and 30, RNA in situ) PMID:15708567
- marcksl1.L: (NF stage 20, RNA in situ) PMID:11732841; (NF stage 27, RNA in situ) PMID:11732841; 1 more
- mat2a.L: (NF stage 10 to 44, RNA in situ) PMID:15465491
- mbd3.S: (NF stage 23, RNA in situ) PMID:15063177; (NF stage 33 and 34, RNA in situ) PMID:15063177
- mc4r.L: (NF stage 54 to 57, RNA in situ) PMID:30130530
- mcam.L: (NF stage 26 to 32, RNA in situ) PMID:28634230
- mcc.L: (NF stage 35 and 36, RNA in situ) PMID:25183869
- mcl1.L: (NF stage 20, RNA in situ) PMID:32141178
- mcm7.L: (NF stage 54, RNA in situ) PMID:16458881
- mcrs1.L: (NF stage 17 to 21, RNA in situ) PMID:21089078; (NF stage 15 to 18, RNA in situ) PMID:21089078; 1 more
- mdk.L: (NF stage 28, RNA in situ) PMID:7677748
- mdk.S: (NF stage 28, RNA in situ) PMID:7677748
- mecom.L: (NF stage 22, RNA in situ) PMID:15905132; (NF stage 24, RNA in situ) PMID:23362348; 12 more
- mecp2.S: (NF stage 25, RNA in situ) PMID:14536082; (NF stage 35 and 36, RNA in situ) PMID:14536082; 1 more
- med27.L: (NF stage 29 and 30, RNA in situ) PMID:12112470
- meis1.S: (NF stage 25, RNA in situ) PMID:11960001
- meis3.L: (NF stage 16, RNA in situ) PMID:10096059; (NF stage 16, RNA in situ) PMID:22399680; 8 more
- mex3b.L: (NF stage 22 to 44, RNA in situ) PMID:19542354
- mfap2.L: (NF stage 24, RNA in situ) PMID:24360908
- mfge8.L: (NF stage 62, RNA in situ) PMID:26240339
- mid1.L: (NF stage 33 and 34, RNA in situ) PMID:27555585; (NF stage 29 and 30, RNA in situ) PMID:20534674; 6 more
- mid1ip1.S: (NF stage 18, RNA in situ) PMID:17961536

Structure: nervous system
Anatomical system that has as its parts the brain and spinal cord, nerves, ganglia, and parts of the receptor organs and that receives and interprets stimuli and transmits impulses to the effector organs.
Identifier: XAO:0000177
Parent terms: is a anatomical system
Child terms with annotated genes: sensory system (1619)
